twi (twist)
Drosophila melanogaster, TFLink, small- and large-scale evidence

Targets (841):
CG4970, CG17735-RB, vig, CG33232-RA, DNApol-epsilon-RA, DNApol-epsilon, slou, Polr1E, CG30015, Ctr9, fd102C, cnk, His3.3A, bru-3-RA, Mnr, Dyrk3, CG8773, Hph, Ttc7, spaw, CG12581, ps-RK, lawc, lola, fne, Gbeta76C,
Amun, SdhAL, Brd, mira, cic, CG11271, Gnpat, Dso1, Fas3, mirr, CG3097, Lgr3-RA, pdm2, gdl, hng3, nerfin-1, Rilpl, grh, CG14506, CG10731, CG5757, tll, hang, grn, Adss,
ind, CG5822, Abd-B, CG42763, BcDNA.GH05095, Set, CG3071, ND-49, Golgin97, pnt, lolal, RasGAP1, CaMKII, Naa30A, CG42663-RB, Sam-S, Aats-lys-RC, CG4004, Doc3, run, PlexB, Dp, CG12054, nop5, CG4294,
spi, ast, sov, fuss, Pten, ttk, CG32017, l(3)82Fd-RQ, csw, CG33136-RA, l(2)34Fd, mav, eIF2gamma, CG7841, CG4446, CG14688-RB, CG45085, CG42238-RA, Fatp3, Ric, Pask, CG8026, betaTub60D, Klp64D, CG15120,
SecS, mRpS17, Ilp6, px, CG1440, magu, siz, CG44290, CG14427, pros, CG32372-RA, E(spl)m8-HLH, Ppn, atos, zld, MagR, mio, CG32043-RC, link, stumps, AGO1, Doc2, CG9254, CG9775, PP2A-B'-RK,
pb, CG43293, Gfat2, ash2, sna, SC35-RB, CG12211, fuz, CG31650, Fbxl7, Art2, agt, Grip75, CG12177, CG30377-RA, CG15876, MED26, Kdm4B, CG43394, Pur-alpha, TfIIFalpha, CG32982, Hydr2, CG34342, Rala,
unc-4, CG13713, ND-B17.2, Sema1b, CG10286, vex, Phyhd1, spri, Alh, CG4477, Rnf11, CG31998, Taldo, CG30089, Grip84, CG13185, LTV1, E(spl)m7-HLH, S6KL, CG31710, l(3)82Fd-RG, Svil, uif, CG44153, CG3184,
sbb, CG45544, zyd, SC35, twi, CG10338, Ama, nvy, His3.3B, CG10809, Pgk, kra, Hsc70-4, eEF1alpha2, cv-c, bora, eIF4H1, vtd-RA, CG12863-RA, CG9921, east-RB, eIF1, egr, hpo, Cyt-c1,
RunxA, CG42662, dunk, Cp110, CG42724, fax, CG31809, CG8067, blot, mtd, CG3386, Ih-RH, comm2, jog-RB, CG2865, Hsp60A, Prosbeta1, Pdrg1, CG14210, Nnp-1, shn-RC, Asator, CG9215, Edg78E, Galphaq,
prtp, dan, Miga, Vps24, Alhambra, ATPsynbeta, skd, Him, bun, peb, TfAP-2, FoxL1, l(2)k01209, H2.0, Drat, cato, L, inv, tlk-RC, CG15747, CG11018, htl, Ripalpha, Ldsdh1, hkb,
btd, CG9331, l(3)82Fd-RM, Ctr1A, CG6023, ArgRS, Rtnl1, Nek2, Keap1, Act87E, zfh1, CG8929, CG33262, lmd-RB, Trl, Zasp52, CG6891, Alk, CG15628, CG13101, Snx16, CG11523, CG45218, dj-1beta, ArgRS-m,
CG31999, chn, CG31064-RE, mid, CG12682, Hsp67Ba, Ahcy, syndapin, HtrA2, nero, CREG, IP3K1-RA, CG12379, dod, CG16813, CG3735, CG12702, Mic26-27, Cyp310a1, CG6398, Ih-RF, CG3061, ced-6, mrt, CG11076,
RpL24-like, CG14915, temp, Mef2, Lim3, Flad1, wb-RB, Hecw, l(3)04053, sug, CG1910, Arpc5, CG12863, PAN2, Vps8, Zyx, CG10035-RA, CG12581-RA, CycB3, insv, bl-RB, CG11551-RA, CG16779, bin3, CG5776,
CG32428, Liprin-alpha, noc, halo-RB, sgg, Sox102F, Dll, CG32452-RB, Wsck, Ubi-p5E, disco-r, Pdxk, lmd, AIMP1, Pepck2, kay, Usp16-45, CG42663, mGluR, mRpL53, Rab14, CG9205, tna-RB, B-H1, ry,
RhoGAP18B, Paics, Fer3, Cyfip, Crag, CG8578, CG32452, zf30C, Gclc, eIF3a, onecut, Cp110-RC, CHES-1-like-RB, CG42388-RF, sca, Akt, betaTub56D, stg, Syt7, Bicra, Usp7, kuk, l(3)82Fd-RJ, Tollo, aos,
cv, MEP-1, wb, CG13239, rib, pasi1, nsl1, jing, Atg8a, Nup98-96, l(3)82Fd-RN, CG14656-RA, LysRS, Vha16-1, cuff, CG32280, Fer2LCH, Spt5, E2f1, puc, CG13800-RA, CG8312, Pka-C3, btn-RA, CG33704,
CG9837, RpS3A, Inx3, yin, Hand, disco, ACC, SelR, roq, RhoL, unpg, CG32521-RA, tin, bi, CG5916, CG32782-RC, CG43184, tal-3A, CG11699, CG15120-RA, homer, CG14050, Csp, hiw, wake,
Dfd, Rab30, blot-RC, CG34015, CG15107, CG11873-RA, CG1074, CG42245-RA, Optix, Alh-RI, anne, toy, ttv, CG1943, PP2A-B'-RC, CG5180, CG42763-RA, ps, Arl4, RhoGAP18B-RD, Tbh, l(3)82Fd-RB, CG1416, sim, east,
nej, CHES-1-like, CG5004, Ac78C-RA, CG45086, E(spl)m4-BFM, HnRNP-K, CG1271, Indy, Ran, tou, CG3788, frc, CG5276, GstD11, CG14929-RA, ktub, CG16815, hppy, CG7386, CG31367-RA, Dyrk2, CG31998-RA, ND-PDSW, Fer1HCH-RB,
rdx, HLH54F, ASPP, Ih, CG2162, Taf4, mars, Bteb2-RA, Ac78C, CG3862, CG7271, CG11093-RA, ebd2, sesB, ph-p, CG33136, Nt5a, CG30105, CG9281, NHP2, jigr1, gdl-ORF39, phu, PolA2, Thd1-RA,
mud, B4, CG44838, CG14438-RB, fz2, CG8788, upd2, Act5C, step, ABCD, Ppa, Vps11, CG4554, caps, CG10383, Tdg, nonC, DPCoAC, ci, Moca-cyp, Ldh, pico, Git, CG10466, pbl,
kst, Ufl1, CG9593, 18w-RA, Fkbp39, CG32176, alc, CG10731-RA, CG32306-RD, Tsp86D, BTBD9, CG8031, CG43102, Su(dx), Ipk1, CG7275, ems, CG15601, PolE1, lbe, CG8468, CG12730, Asciz, CG14408-RC, CG7148,
Efa6, kuz, 18w, btn, Axn, bru3, CG33941, SoxN, dve, CG6766, CG6244, CG13287, CG12986, Rh5, CG32651, Rrp42, CG42245, CG32428-RA, CG11593, CG33217, wrd, slam, CG16779-RA, trh, sll,
Dtg, fs(1)h, CG33555-RA, CG17068, CG11409, nito, eEF1alpha1, Suv3, NTPase, CG2854, Sardh, oc, tutl, mei-P26, sli, hyx, vir-1, CG10663, eRF3, Rho1, ey, eIF4A, CG13287-RA, atl, CG5194,
not, RpL7, IP3K1, dimm, CG32016-RC, cib, H15, CG4984, pdgy, CG13837, ebd1, CG14411, Awh, tal-2A, ATPsynC, CG7227, Dlc90F, CG33725, Trf2, cnc, PIG-T, Ptx1, tal-1A, CG18132, MED31,
dar1, wntD, mam, CG44286, CG11198-RA, Sin3A, Dr, corn, lectin-22C, Erk7, vtd, Elba2, Tlk, mRpL11, CG3085, fand, Fer1HCH, vfl-RB, Rac2, cact, btsz, Dso2, Doc1, RpS16, Ank,
brat, pan, Rcd5, CG15480, Gmap, puf, Dsp1, CG4610, CG42371, tal-AA, mRpS14, Lgr3, Syx13, Egfr, ph-d, myo, RpS15Aa, CG4949, vvl, rho, CG11362, shn, chic, CG13996, cnn,
Ptp99A, SH3PX1, dati, CycT, Ubx, D19A, Grx3, croc, CG5112, E(spl)malpha-BFM, CG13501, zfh2, sv, Klf15, wech, 14-3-3zeta, homer-RB, slx1, CG6001, mael, CG42238, CG8765, CG11050, meso18E, GluRIB,
CG15725, ss, Rbp2-RB, sd, cato-RA, car, Nup44A, Sox14, Toll-7, Nopp140, apolpp, CG11049-RE, wcy, bocks, cindr, RhoGEF3, halo, Pex19, Top1, sala, RhoGAPp190, Ctr1A-RA, CG13897-RA, retn, msn,
Elp2, CG17816, Vsx2, sky, Tm1, Z600, CG10035, Tnks, CG15625, CG9541, 4E-T, E(spl)m6-BFM, Pino, kibra, CG6574, Zip102B, upd1, Ssadh, CG6424, ltl, PGAP1, CG4975, CG1575, Nrt, CG2201,
gprs, CG18766, Atx-1, Cul5, Atxn7, CG33155, hll, Cph, CG15386, prd, Grip71, B-H2, bbx, Rtnl1-RD, CG5510, CG33557, Tis11, VepD, Cadps, Eip75B, CG43131, vnd, Nost, pigs, Ptpmeg2,
Traf4, Kif3C, RyR, Toll-6, spict, neur, spoon, CG30377, NetA, Nadk1a, Camta, shot, Dbp80, kuk-RB, CG14408, HmgZ, hh, Smg5, Nop60B, eya, ph-d-RB, Dab, CG43702, akirin, lov,
RpL28, mys, Ucp4B, CG14478, daed, phtm, D19B, ArfGAP3, CHES-1-like-RA, moody, tna, ND-B18, Gyc76C, Sps2, CG31064, lincRNA.331, px-RC, dpp, Glut4EF, Mtap, CG42507, Fib, Polr2A, fz4, Tom,
CG1907, org-1, Naa15-16, Arf4, CG8360, Cals, CG7420, ctrip, pre-lola-G, psq, MFS14, Takl1, Prosalpha4T1, blot-RB, Sirup
